GO term: branching involved in lymph vessel morphogenesis
Species: Homo sapiens
Database: Gene Ontology annotations
Description: The process of the coordinated growth and sprouting of lymph vessels giving rise to the organized lymphatic system.
Identifier: GO:0060854
Parent terms: is a branching morphogenesis of an epithelial tube; part of lymphangiogenesis
Aspect: biological process
Evidence codes: IEA electronic annotation; ISS sequence or structural similarity

Genes annotated directly (1):
- TIE1 (tyrosine kinase with immunoglobulin like and EGF like domains 1): involved in, ISS (occurs in dermis); IEA
